nucleoside triphosphate catabolic process
Candida parapsilosis CDC317, Gene Ontology annotations

The chemical reactions and pathways resulting in the breakdown of a nucleoside triphosphate, a compound consisting of a nucleobase linked to a deoxyribose or ribose sugar esterified with triphosphate on the sugar.

Identifier: GO:0009143
Synonyms: nucleoside triphosphate breakdown; nucleoside triphosphate catabolism; nucleoside triphosphate degradation
Parent terms: is a catabolic process; is a nucleoside triphosphate metabolic process
Aspect: biological process
Evidence codes: IEA electronic annotation

Genes annotated directly (1):
- HAM1 (nucleoside triphosphate pyrophosphohydrolase): acts upstream of or within, IEA
